Organism: Homo sapiens
Source: Probes & Drugs

Targets (5):
- ADRA2B (adrenoceptor alpha 2B): biochemical pActivity 6.61
- ADRA2A (adrenoceptor alpha 2A): biochemical pActivity 7.48; cellular pActivity 6.87
- ADRA1D (adrenoceptor alpha 1D): biochemical pActivity 5.82
- ADRA1A (adrenoceptor alpha 1A): agonist; biochemical pActivity 7.5
- ADRA1B (adrenoceptor alpha 1B): agonist; biochemical pActivity 5.25

Compound: A61603
